microRNA set: regulation of GTPase activity
Species: Mus musculus
Database: miEAA, miRPathDB GO Biological process mature

microRNAs (1):
mmu-miR-710
